# Protein MAX-20946988

Organism: Mus musculus
Source: Enrichr library ESCAPE
Set type: gene sets from embryonic stem cell studies: binding targets, perturbation responses, interactions and screen hits
Resource: http://www.maayanlab.net/ESCAPE/

Genes (16):
Pcgf6, Kat5, LMBL2, Mxi1, Trrap, Dmap1, Hspa1a, Brd8, Wdr5, Mnt, Mycn, Ep400, Myc, Mga, Hsd17b8, ACL6A

Study: PMID:20946988
